golgi apparatus
Homo sapiens, Harmonizome dataset LOCATE Curated Protein Localization Annotations

A compound membranous cytoplasmic organelle of eukaryotic cells, consisting of flattened, ribosome-free vesicles arranged in a more or less regular stack. The Golgi apparatus differs from the endoplasmic reticulum in often having slightly thicker membranes, appearing in sections as a characteristic shallow semicircle so that the convex side (cis or entry face) abuts the endoplasmic reticulum, secretory vesicles emerging from the concave side (trans or exit face). In vertebrate cells there is usually one such organelle, while in invertebrates and plants, where they are known usually as dictyosomes, there may be several scattered in the cytoplasm. The Golgi apparatus processes proteins produced on the ribosomes of the rough endoplasmic reticulum; such processing includes modification of the core oligosaccharides of glycoproteins, and the sorting and packaging of proteins for transport to a variety of cellular locations. Three different regions of the Golgi are now recognized both in terms of structure and function: cis, in the vicinity of the cis face, trans, in the vicinity of the trans face, and medial, lying between the cis and trans regions. (Gene Ontology, GO_0005794)

Link: http://locate.imb.uq.edu.au/searchpages/HumanGO:0005794.shtml
Set type: cellular component
Association: protein-cellular component associations from low-throughput or high-throughput protein localization assays
Measurement: association by data aggregation

Genes (694):
RAB6B, DNASE1L2, PSEN2, SSPN, SLC9A8, MBTPS1, GALNTL5, CUL4B, CAV3, PAM16, APC2, FKRP, ASAH2, ARF4, GBF1, ITM2C, CBFA2T3, ARFGEF2, NASP, LAPTM4A, F2R, GAL3ST1, SNAP23, GUSB, SEC22A,
CH25H, NPEPPS, SREBF1, DYNC2LI1, BICD2, F5, B4GALT4, AP1G1, TRAPPC8, ENTPD6, NSG1, AMBN, SREBF2, ADAM19, ZFYVE1, SLC31A1, DNASE1L3, NSDHL, SAR1B, ARHGAP4, GANAB, UTP4, BACE2, ST6GALNAC1, TSNAXIP1,
SEC23IP, ACER2, FGF22, SLC30A6, CD207, RAB11A, CRISPLD2, CLN8, CIMAP1A, B3GALNT2, CD99L2, FUT2, PLD2, HPSE, BIN3, ARF1, NEDD9, SPAST, TNFSF13, MSMB, AP3D1, GPR143, NBEA, AP1B1, PKMYT1,
DSE, CELSR2, CHN2, GNPTG, EXT2, LMAN1, GOSR1, OTOR, CLASP2, B4GALNT1, TSHR, PRKD1, TGOLN2, PACS1, NSG2, MICA, HRAS, MEFV, SYNRG, EEF1AKMT3, CDC23, SNAP29, GLCE, COPB2, GPRC5C,
TRIM23, MMP23B, SEC61A1, SCYL3, COPA, ERGIC3, RAB24, MGAT2, PRKCE, LAMP2, APAF1, HSPD1, AP1S2, LARGE1, DUOX2, MANEA, SORT1, ST8SIA1, TSG101, DNAJA1, VHL, AP4B1, CHST2, CYTH2, VPS35,
YIF1A, AP1S3, GCNT2, GOLGA4, SCAMP5, KIFC3, YWHAG, GOLM1, KIF5A, HS6ST3, YKT6, ITGB1BP2, ATP7B, HS6ST1, GOLGA6B, GOSR2, NRSN2, MGAT4B, HS3ST6, COPG2, CD14, SLC51B, UGGT1, AP4E1, MINK1,
SEC61G, AP3M2, F2RL1, SFTPB, STMN4, TXNDC5, COG6, AKAP9, RTN3, CUX1, GALNT3, MYO18A, ARF2P, EXT1, RAB6A, NSFL1C, PI4K2B, GOLPH3L, DYNC2H1, BRMS1, GOLGA5, CLTA, B3GALT1, NAGPA, FGG,
RAB1B, SNX6, ATP6V0C, VAMP2, TMEM187, TMEM132A, LAPTM4B, MOB4, GNAI2, KIF20A, APBA2, TNFRSF17, PTPRR, GABARAP, STMN2, HLA-DMA, OCRL, HSH2D, NDST3, ITSN1, AGAP2, PRKG1, DNAJC30, HLA-G, MSR1,
RAMP1, TMF1, TNKS, PSKH1, FUT8, ATP5F1B, UBIAD1, SLC9A7, RFNG, IL15RA, HIP1, PSENEN, TMEM168, KIF13A, MME, CLSTN3, CDK5, LMAN2, ATF6, YWHAE, STEAP2, ADAMTS1, CCNB2, AP1M1, GIT2,
SLC2A13, SEC22B, TRADD, B4GALNT4, SELENBP1, CA2, PJA2, GALNT10, ADAM10, CTSG, FUT9, BST2, A4GALT, CHST4, LST1, SCAP, APBA3, CHST12, GNAQ, SCFD1, AP1AR, TSNAX, SYPL1, GCNT4, HTT,
MGAT1, CPD, CASP2, BET1L, RHOB, CSNK1D, FTCD, GIMAP5, SLC35A3, CLTB, PLA2G12A, STK16, NAPA, GAK, ARFGAP1, BIRC6, INPP5K, ST8SIA3, COG5, PTN, BDNF, SLC35A5, CAVIN2, LIMK1, AQP4,
DRD3, EPN1, ST8SIA5, FIG4, CTSS, APBB1, B4GALT5, AP1S1, ARHGDIG, HLA-DRA, ATF6B, RAB2A, SEC31A, KIF1C, ARL1, GPER1, ABCA7, C1QBP, PDE4DIP, TNFRSF1A, GIMAP7, UXS1, ST3GAL3, PARM1, SEC23B,
MCFD2, CLINT1, FXYD6-FXYD2, TYRP1, ARSL, CLCN3, B4GALT3, SYT13, NUMB, MBTPS2, MUC2, MARCHF2, OLFM3, CTSD, INTS7, CTSA, CAV1, PI4K2A, B3GALT4, FGFRL1, CD74, ABO, B4GALT6, GDI2, CAMK1G,
VOPP1, PICK1, B4GALNT2, RAB8A, BCAP31, ST3GAL5, ENTPD4, PLOD3, VTI1B, SRGN, GGA1, XYLT2, RGL4, SCAMP3, SYNE1, COPB1, ZNRF1, GGA3, IGSF1, P3H2, PRKN, HLA-A, GPS1, RND2, STX8,
MUC16, AP1G2, TPTE2P2, RAB11B, ERC1, ZMPSTE24, PNKD, CHST3, FKTN, SLC30A7, NDFIP1, GALNT6, PLK3, GALNT12, GALNT17, APP, AP1M2, PKN3, CYTH1, ST3GAL2, PRNP, VAMP7, TPST1, RND3, CAV2,
TMEM50B, BGN, GALNT1, A4GNT, EPO, CEL, ATG9A, F9, MGAT3, SLC35C1, NMNAT2, PIP5K1A, B3GAT3, GNPNAT1, ACRV1, ULK1, ST3GAL4, RHOQ, VPS29, WWOX, CUL3, RASGRP3, OSBPL2, B3GNT7, AKR7A2,
TRAPPC10, MPIG6B, PMEL, NTRK1, MPHOSPH9, MGAT4A, BET1, B3GNT2, KCNN1, ALG6, NAPG, HLA-DOB, ARAP1, RPGR, VPS54, GLIPR2, PAM, GCNT1, SGMS1, CLN3, APLP1, FAAH, ASGR2, STOM, TMED3,
DNMBP, TRAPPC4, ARFGEF1, ATL1, COPE, B3GNT3, SACM1L, GOLIM4, DPM3, CCN2, NUCB1, SLC30A5, ARF5, AP2A1, CDIPT, NDRG4, AP3B2, B3GNT5, GAD1, MACF1, ST8SIA6, CD1E, KDELR2, GOLGA3, MAN1A1,
GOLGA8A, GOPC, GNAL, APH1A, CANX, PRKACA, HSPA4, ATP6V1E1, STX5, OPALIN, ABCG1, CTSE, COG1, UGCG, CCDC91, MTMR7, STYK1, BICD1, RAB22A, B4GALT7, LAMP1, F13B, COPG1, CLSTN2, FPR1,
CP, CERS1, SEC14L3, GRB14, NECAB3, B4GALT1, GCNT3, AP3S2, TSC2, EPN2, STX6, GLG1, BTBD19, ST6GAL1, KCNH2, MSLN, NOTCH2, ZDHHC3, ADAM12, ST8SIA4, PLEKHA3, SLC4A2, VPS33A, SGMS2, DYNC1H1,
NDST1, HOOK3, PLA2G5, RBFOX1, SYNPR, TXNDC12, DNM1L, CAMLG, RASIP1, ABCB6, COG7, RAPSN, SCG3, SCAMP1, HEXB, CXCL14, BLZF1, B3GNT4, MAP4K2, PI4KA, CREG1, LRPAP1, PICALM, B3GAT2, MAN1A2,
GNAI1, FUT6, GIMAP4, ARFIP1, GALNT15, SMPD3, CHIC2, GRK4, ACER3, ATP2C1, GOLGA8B, GORASP2, EXOC5, TRAPPC2, SDF4, QSOX1, EIF3E, CLTC, GPR85, AP4S1, RAB29, RAB11FIP3, YIPF1, CD93, LMTK2,
STK26, STX16, TPST2, GASK1B, RAB9A, HOMER3, SNAPIN, ANXA4, COPZ2, BEST1, TMED10, RAB36, PRDX4, KALRN, APPBP2, AP4M1, USO1, TNFSF12-TNFSF13, PEMT, PIK3C2G, POFUT2, RELN, FGD1, MYO6, CALU,
NSF, BACE1, ARCN1, MARCHF4, ACTB, FUT3, SLC35A2, FAIM2, CLIC5, NRAS, MTA2, PTGFRN, B4GALT2, NDRG2, MAN2A1, SEC14L4, VWF, PLD1, SCARA3, RAB10, CORO7, TMEM130, SPG21, NOS3, MAN2A2,
RAB6C, SLC35D2, GCC2, COX7A2L, RAB2B, GNAZ, VPS45, MGAT4D, PCSK5, B3GALT2, KCNIP3, NOSTRIN, B3GALT6, B4GALNT3, GALNT14, ROCK1, SCRG1, ABCA5, COMMD1, PERP, PI4KB, SLC39A1, ARF6, MTOR, ASAP2,
CAMKK2, RAB1A, RAB6D, SLC35G2, PLEKHA8, ST8SIA2, OSBPL3, SNX18, DHCR24, RSAD2, INHA, FUT7, LFNG, SDCBP, SEC14L1, CLGN, AP3S1, IL15, EMID1, ZDHHC17, ST3GAL6, CBY1, FUT1, PSEN1, RAB33B,
RNF144B, STX18, CYP2E1, B3GNT1, RNF128, GOLPH3, SPIRE1, CHST9, YIPF2, MARCHF9, ICA1, ATP7A, VCPIP1, POFUT3, ALS2, RASGRP1, EHD4, PPIB, NCS1, SECTM1, STAB1, GORASP1, PAK4, TMEM43, M6PR,
DCT, GOLGA7, CLCC1, FUT4, MAN1C1, SLC6A4, TAPBP, GGA2, TRAPPC1, TPTE2, BECN1, MAL, AP3B1, CALY, FURIN, TPTE, ST3GAL1, MGAT5, PXN
